Organism: Sus scrofa
Source: Gene Ontology annotations
Aspect: biological process
Evidence codes: IEA electronic annotation

Genes annotated directly (1):
- ANKRD13C (ankyrin repeat domain 13C): involved in, IEA

Further genes annotated to more specific terms (13):
- TLE1 (TLE family member 1, transcriptional corepressor)
- NOTCH1 (notch receptor 1)
- PTRH2 (peptidyl-tRNA hydrolase 2)
- SNAI2 (snail family transcriptional repressor 2)
- MYBBP1A (MYB binding protein 1a)
- SIK1 (salt inducible kinase 1)
- NTRK2 (neurotrophic receptor tyrosine kinase 2)
- ITGB1 (integrin subunit beta 1)
- SRC (SRC proto-oncogene, non-receptor tyrosine kinase)
- TLE5 (TLE family member 5, transcriptional modulator)
- KDSR (3-ketodihydrosphingosine reductase)
- ITGA5 (integrin subunit alpha 5)
- ZNF304 (zinc finger protein 304)

GO term: regulation of anoikis
Any process that modulates the frequency, rate or extent of anoikis.
Identifier: GO:2000209
Synonyms: regulation of detachment induced cell death; regulation of suspension induced apoptosis
Parent terms: is a regulation of apoptotic process
Regulates: regulates anoikis
Child terms with annotated genes: positive regulation of anoikis (4); negative regulation of anoikis (10)
